Disease: cystadenoma
Species: Homo sapiens
Database: Rat Genome Database disease ontology annotations
Description: An adenoma that forms a cyst.
Identifier: DOID:2634
Synonyms: cystadenomas; cystoma
Parent terms: is a adenoma; is a Cystic, Mucinous, and Serous Neoplasms
Child terms with annotated genes: Mucinous Cystadenoma (1); Serous Cystadenoma (11715)
Further genes annotated only to more specific terms: 11715
Evidence codes: IEP expression pattern

Genes annotated directly (1):
- ALDOA (aldolase, fructose-bisphosphate A): IEP PMID:19077459
